Organism: Mus musculus
Source: miEAA, NPInter mature

microRNAs (1):
mmu-miR-1197-3p

microRNA set: Rnf223
